Organism: Homo sapiens
Source: Harmonizome dataset NURSA Protein-Protein Interactions
Set type: interacting protein
Association: protein-protein associations by co-occurrence of proteins in complexes recovered using IP-MS
Measurement: protein complex by immuno-precipitation followed by mass spectrometry

Genes (1):
VPS72

Set: DMAP1
DNA methyltransferase 1 associated protein 1. This gene encodes a subunit of several, distinct complexes involved in the repression or activation of transcription. The encoded protein can independently repress transcription and is targeted to replication foci throughout S phase by interacting directly with the N-terminus of DNA methyltransferase 1. During late S phase, histone deacetylase 2 is added to this complex, providing a means to deacetylate histones in transcriptionally inactive heterochromatin following replication. The encoded protein is also a component of the nucleosome acetyltransferase of H4 complex and interacts with the transcriptional corepressor tumor susceptibility gene 101 and the pro-apoptotic death-associated protein 6, among others. Alternatively spliced transcript variants encoding the same protein have been described. [provided by RefSeq, Jul 2008] (NCBI Entrez Gene Database, 55929)
Link: http://www.ncbi.nlm.nih.gov/gene/55929
